Organism: Gallus gallus
Source: Gene Ontology annotations
Aspect: biological process
Evidence codes: IEA electronic annotation

Genes annotated directly: involved in, IEA (4):
- A0A8V0YWF9
- BCL2 (BCL2 apoptosis regulator)
- HIF1A (hypoxia inducible factor 1 alpha subunit)
- SLC11A2 (solute carrier family 11 member 2)

Complexes and other annotated entities (1):
- non-coding RNA: involved in, IEA

Further genes annotated to more specific terms (4):
ACO1, B2M, BMP6, SLC25A39

GO term: response to iron ion
Any process that results in a change in state or activity of a cell or an organism (in terms of movement, secretion, enzyme production, gene expression, etc.) as a result of an iron ion stimulus.
Identifier: GO:0010039
Synonyms: response to iron
Parent terms: is a response to metal ion
Child terms with annotated genes: response to iron(II) ion (1); cellular response to iron ion (3)
